Organism: Macaca mulatta
Source: Gene Ontology annotations
Aspect: biological process
Evidence codes: IEA electronic annotation

Genes annotated directly (1):
- KAT2B (lysine acetyltransferase 2B): involved in, IEA

GO term: negative regulation of rRNA processing
Any process that stops, prevents, or reduces the frequency, rate or extent of rRNA processing.
Identifier: GO:2000233
Parent terms: is a negative regulation of gene expression; is a negative regulation of RNA metabolic process; is a negative regulation of ribosome biogenesis; is a regulation of rRNA processing
Regulates: negatively regulates rRNA processing
